Disease: cerebellar ataxia, impaired intellectual development, and dysequilibrium syndrome
Species: Rattus norvegicus
Database: Alliance of Genome Resources disease annotations
Description: A syndrome characterized by congenital onset of nonprogressive cerebellar ataxia, disturbed equilibrium, and mental retardation, associated with cerebellar hypoplasia.
Identifier: DOID:0050997
Synonyms: autosomal recessive cerebellar ataxia with mental retardation; autosomal recessive cerebellar hypoplasia with cerebral gyral simplification; CAMRQ; CAMRQ syndrome; cerebellar ataxia and mental retardation with or without quadrupedal locomotion; cerebellar ataxia, mental retardation, and disequilibrium syndrome
Parent terms: is a autosomal recessive cerebellar ataxia; is a intellectual disability; is a syndrome
Child terms with annotated genes: cerebellar ataxia, impaired intellectual development, and dysequilibrium syndrome 1 (1); cerebellar ataxia, impaired intellectual development, and dysequilibrium syndrome 2 (1); autosomal recessive spinocerebellar ataxia 34 (1); cerebellar ataxia, impaired intellectual development, and dysequilibrium syndrome 4 (1)
Evidence codes: IEA electronic annotation

Associated genes (10):
- Atp8a2 (ATPase phospholipid transporting 8A2): implicated via orthology, IEA based on Atp8a2 (Mmu)
- Ca8 (carbonic anhydrase 8): implicated via orthology, IEA based on ca8 (Dre)
- Tubb1 (tubulin, beta 1 class VI): implicated via orthology, IEA based on TUB2 (Sce)
- Tubb2a (tubulin, beta 2A class IIa): implicated via orthology, IEA based on TUB2 (Sce)
- Tubb2b (tubulin, beta 2B class IIb): implicated via orthology, IEA based on TUB2 (Sce)
- Tubb3 (tubulin, beta 3 class III): implicated via orthology, IEA based on TUB2 (Sce)
- Tubb4a (tubulin, beta 4A class IVa): implicated via orthology, IEA based on TUB2 (Sce)
- Tubb4b (tubulin, beta 4B class IVb): implicated via orthology, IEA based on TUB2 (Sce)
- Tubb5 (tubulin, beta 5 class I): implicated via orthology, IEA based on TUB2 (Sce)
- Tubb6 (tubulin, beta 6 class V): implicated via orthology, IEA based on TUB2 (Sce)

Further genes annotated to more specific terms (2):
- Vldlr (very low density lipoprotein receptor)
- Wdr81 (WD repeat domain 81)
